Organism: Homo sapiens
Source: Alliance of Genome Resources disease annotations
Evidence codes: IAGP association of genotype and phenotype

Associated genes (1):
- KCNT1 (potassium sodium-activated channel subfamily T member 1): implicated, IAGP

Disease: autosomal dominant nocturnal frontal lobe epilepsy 5
An autosomal dominant nocturnal frontal lobe epilepsy that has material basis in heterozygous mutation in the KCNT1 gene on chromosome 9q34.
Identifier: DOID:0060686
Synonyms: ENFL5; Epilepsy, Nocturnal Frontal Lobe, 5; Epilepsy, Nocturnal Frontal Lobe, Type 5
Parent terms: is a autosomal dominant nocturnal frontal lobe epilepsy
